GO Biological Process Annotations
Organism: Homo sapiens
Source: Harmonizome
curated annotations of genes with biological processes

## chondrocyte differentiation involved in endochondral bone morphogenesis
The process in which a chondroblast acquires specialized structural and/or functional features of a chondrocyte that will contribute to the development of a bone. A chondrocyte is a polymorphic cell that forms cartilage. (Gene Ontology, GO_0003413)
Genes: AXIN2, NPPC, SOX9

## regulation of sodium:proton antiporter activity
Any process that modulates the activity of a sodium:hydrogen antiporter, which catalyzes the reaction: Na+(out) + H+(in) = Na+(in) + H+(out). (Gene Ontology, GO_0032415)
Genes: ACTN4, CHP1, DRD3, DRD4, NHERF1, TESC

## dichotomous subdivision of terminal units involved in lung branching
The process in which a lung bud bifurcates. (Gene Ontology, GO_0060448)
Genes: CELSR1, CTSH, VANGL2

## regulation of growth plate cartilage chondrocyte proliferation
Any process that modulates the rate, frequency, or extent of the multiplication or reproduction of chondrocytes in a growing endochondral bone, resulting in the expansion of a cell population. (Gene Ontology, GO_0003420)
Genes: CARM1, POR

## regulation of platelet-derived growth factor production
Any process that modulates the rate, frequency, or extent of the appearance of any platelet-derived growth factor due to biosynthesis or secretion following a cellular stimulus, resulting in an increase in its intracellular or extracellular levels. (Gene Ontology, GO_0090361)
Genes: NDRG2, PTGS2, SERPINB7

## regulation of toll-like receptor 3 signaling pathway
Any process that modulates the frequency, rate, or extent of toll-like receptor 3 signaling pathway. (Gene Ontology, GO_0034139)
Genes: F2RL1, PELI1, TIRAP, TNFAIP3

## positive regulation of renal albumin absorption
Any process that activates or increases the frequency, rate or extent of renal albumin absorption. (Gene Ontology, GO_2000534)
Genes: ADIPOQ

## establishment or maintenance of neuroblast polarity
Any cellular process that results in the specification, formation or maintenance of the apicobasal polarity of a neuroblast cell, a progenitor of the central nervous system. (Gene Ontology, GO_0045196)
Genes: DOCK7, FGF13, RAB10

## regulation of skeletal muscle contraction by calcium ion signaling
Any process that modulates the frequency, rate or extent of skeletal muscle contraction by changing the calcium ion signals that trigger contraction. (Gene Ontology, GO_0014722)
Genes: CASQ1, DMD, GSTM2, GSTO1

## epithelial cell maturation involved in prostate gland development
The developmental process, independent of morphogenetic (shape) change, that is required for an epithelial cell of the prostate gland to attain its fully functional state. An epithelial cell is a cell usually found in a two-dimensional sheet with a free surface. (Gene Ontology, GO_0060743)
Genes: ESR2, FEM1B, FOXA1, HOXB13

## positive regulation of hematopoietic stem cell differentiation
Any process that activates or increases the frequency, rate or extent of hematopoietic stem cell differentiation. (Gene Ontology, GO_1902038)
Genes: FOXC1

## modulation of microtubule cytoskeleton involved in cerebral cortex radial glia guided migration
Rearrangements of the microtubule cytoskeleton that contribute to the movement of cells along radial glial cells as a component of the process of cerebral cortex glial-mediated radial migration. (Gene Ontology, GO_0021815)
Genes: SRGAP2, SRGAP2C

## negative regulation of glucose import in response to insulin stimulus
Any process that stops, prevents or reduces the frequency, rate or extent of glucose import in response to insulin stimulus. (Gene Ontology, GO_2001274)
Genes: MZB1, PID1, PRKAA1

## double-strand break repair via classical nonhomologous end joining
An instance of double-strand break repair via nonhomologous end joining that requires a number of factors important for V(D)J recombination, including the KU70/80 heterodimer (KU), XRCC4, ligase IV, and DNA-PKcs in mammals. It does not produce translocations (as opposed to the alternative nonhomologous end joining). (Gene Ontology, GO_0097680)
Genes: LIG4

## response to denervation involved in regulation of muscle adaptation
Any process that results in a change in state or activity of a cell or an organism (in terms of movement, secretion, enzyme production, gene expression, etc.) as a result of a denervation stimulus. This process occurs as part of the regulation of muscle adaptation. (Gene Ontology, GO_0014894)
Genes: CASQ1, FBXO32, HDAC4, MTMR4, MYOG, SCN5A

## positive regulation of sodium ion export from cell
Any process that activates or increases the frequency, rate or extent of sodium ion export from cell. (Gene Ontology, GO_1903278)
Genes: ATP1B1, ATP1B2, ATP1B3, FXYD1

## positive regulation of epithelial cell proliferation involved in lung morphogenesis
Any process that increases the rate or frequency of epithelial cell proliferation that results in the lung attaining its shape. (Gene Ontology, GO_0060501)
Genes: FGF7, FGFR2, FOXP2, SRSF6, WNT2

## positive regulation of corticotropin secretion
Any process that activates or increases the frequency, rate or extent of the regulated release of corticotropin hormone from a cell. (Gene Ontology, GO_0051461)
Genes: CRH, GHRL, RAB8B, UCN

## negative regulation of histone h4-k16 acetylation
Any process that stops, prevents or reduces the frequency, rate or extent of histone H4-K16 acetylation. (Gene Ontology, GO_2000619)
Genes: ATG5, ATG7, SIRT1

## bmp signaling pathway involved in renal system segmentation
A series of molecular signals initiated by the binding of a member of the BMP (bone morphogenetic protein) family to a receptor on the surface of a target cell, which contributes to the segmentation of the renal system. (Gene Ontology, GO_0061151)
Genes: BMP4

## regulation of interleukin-4-dependent isotype switching to ige isotypes
Any process that modulates the frequency, rate or extent of interleukin-4-dependent isotype switching to IgE isotypes. (Gene Ontology, GO_2000571)
Genes: TNFSF4

## positive regulation of protein kinase d signaling
Any process that activates or increases the frequency, rate or extent of protein kinase D signaling. (Gene Ontology, GO_1903572)
Genes: VEGFA

## epiblast cell-extraembryonic ectoderm cell signaling involved in anterior/posterior axis specification
Any process that mediates the transfer of information from an epiblast cell to an extraembryonic ectoderm cell that contributes to the specification of the anterior/posterior axis. (Gene Ontology, GO_0060802)
Genes: NODAL

## regulation of protein phosphatase type 2b activity
Any process that modulates the activity of the enzyme protein phosphatase type 2B. (Gene Ontology, GO_0032512)
Genes: AKAP6, CMYA5, FKBP1A, FKBP1B

## cytolysis by symbiont of host cells
The killing by an organism of a cell in its host organism by means of the rupture of cell membranes and the loss of cytoplasm. The host is defined as the larger of the organisms involved in a symbiotic interaction. (Gene Ontology, GO_0001897)
Genes: ALB, C9

## positive regulation of epithelial cell differentiation involved in kidney development
Any process that activates or increases the frequency, rate or extent of epithelial cell differentiation involved in kidney development. (Gene Ontology, GO_2000698)
Genes: ADIPOQ, CD24, LHX1, PROM1

## ribosomal small subunit export from nucleus
The directed movement of a ribosomal small subunit from the nucleus into the cytoplasm. (Gene Ontology, GO_0000056)
Genes: RAN, RPS15, XPO1

## detection of cell density by contact stimulus
The series of events in which information about the density of cells in a population is received by direct cell-cell contact and is converted into a molecular signal. (Gene Ontology, GO_0060246)
Genes: SMO

## evasion or tolerance by virus of host immune response
Any process, either active or passive, by which a virus avoids the effects of the host organism's immune response. The host is defined as the larger of the organisms involved in a symbiotic interaction. (Gene Ontology, GO_0030683)
Genes: EIF2AK2

## negative regulation of cyclin-dependent protein serine/threonine kinase activity involved in g1/s transition of mitotic cell cycle
Any process that stops, prevents, or reduces the frequency, rate or extent of cyclin-dependent protein serine/threonine kinase activity contributing to the G1/S transition of the cell cycle. (Gene Ontology, GO_0031658)
Genes: PTEN

